# TG(20:3n6/18:1(11Z)/o-18:0)

Organism: Homo sapiens
Source: Harmonizome dataset HMDB Metabolites of Enzymes
Set type: metabolite
Association: protein-metabolite associations by manual literature curation
Measurement: association by literature curation

Genes (34):
DGAT2, APOA4, MOGAT3, MGLL, MOGAT1, MTTP, APOE, LIPA, APOB, SLC27A1, CD36, LIPF, APOA1, PNPLA4, APOA5, PNLIP, LPL, APOC3, P4HB, CES1, CPT2, PLB1, LIPC, PNLIPRP1, CEL,
MOGAT2, CETP, LIPE, PNPLA3, CPT1A, LIPG, DGAT1, PNLIPRP2, CPT1B

Link: http://www.hmdb.ca/metabolites/HMDB53772
